Organism: Mus musculus
Source: Enrichr
Each entry lists genes associated with a phenotype.

MP:0011460 decreased urine chloride ion level: Tgfb1, Slc12a3, Upk2, Akr1b1, Stk39, Spp1, Adcy6
MP:0011467 decreased urine urea nitrogen level: Slc14a1, Cltrn, Slc25a23, Jak1, Adcy6
MP:0011468 abnormal urine amino acid level: Gamt, Gatm, Slc3a1, Slc16a10, Bcat2
MP:0011470 increased urine creatinine level: Slc12a1, Cybb, Gpr4, Slc5a2, Slc16a10
MP:0011473 increased urine glycosaminoglycan level: Galns, Arsb, Idua, Esr2
MP:0011478 abnormal urine catecholamine level: Fto, Pomc, Chga, Prkaa2, Lep, Gnas, Pdc
MP:0011493 double ureter: Agtr2, Plxnb2, Lzts2, Pax2
MP:0011496 abnormal head size: Nxn, Ctnnb1, Fgfr3
MP:0011498 abnormal glomerular capsule parietal layer morphology: Magi2, Wt1, Rrm2b, Fam20c
MP:0011504 abnormal limb long bone morphology: Col2a1, Grem1, Gdf5, Sik3, Phex
MP:0011505 camptomelia: Tmem107, Fstl1, Phex, Gli3
MP:0011508 glomerular capillary thrombosis: Pdgfrb, Nos3, Tusc2, Golm1
MP:0011509 dilated glomerular capillary: Foxc2, Nphs2, Col4a5, Pdgfb, Apoe, Fbln1, Crim1
MP:0011514 skin hemorrhage: Treml1, Pdgfrb, Selp, Clec1b, Adm, Ramp2, Fga
MP:0011525 abnormal placenta intervillous maternal lacunae morphology: Fubp1, Tgif1, Gjb3, Myh9, Llgl2
MP:0011526 abnormal placenta fetal blood space morphology: Mir127, Myh9, Gcm1, Llgl2
MP:0011527 disorganized placental labyrinth: Nsdhl, Cited1, Hsd17b2, Gab1, Fgfrl1
MP:0011534 granular kidney: Col4a3, Lrrk2, REN, Ptgs2
MP:0011535 increased urination frequency: Zscan10, Kcnma1, Hpse2
MP:0011565 kidney papillary hypoplasia: Adamts1, Crim1, REN, Agt
MP:0011569 abnormal azygos vein morphology: Lefty1, Drc1, Pitx2
MP:0011572 abnormal aorta bulb morphology: Efemp2, Tgfbr1, Tgfbr2
MP:0011584 increased alkaline phosphatase activity: Scube3, Abcb4, Enam, Alb, Tent5a, Dmp1, Jak1
MP:0011610 abnormal primordial germ cell apoptosis: Brip1, Rest, Wnt5a, Ror2, Mad2l2
MP:0011612 increased circulating ghrelin level: Trhr, Cort, Sst, Snord116, Htr2c, Gnas
MP:0011617 abnormal habituation: Slc12a5, Thrb, Taok2, Atp1a3, L2hgdh
MP:0011620 abnormal habituation to a new environment: Chrnb2, Ccdc88a, Cers6, Hprt1
MP:0011625 cystolithiasis: Chrna3, Caskin1, Slc3a1, Atp6v0a4, Ahr, Uox
MP:0011628 increased mitochondria number: THUMPD3-AS1, Cryba1, Esrrg
MP:0011629 decreased mitochondria number: Tlr2, Lrrk2, Cacna1s, Lmod2
MP:0011632 dilated mitochondria: Chdh, Lrrk2, Cacna1s, Slc8a1, Sod1
MP:0011633 abnormal mitochondrial shape: Tlr2, Ryr1, Col6a3, Adgrg6, Lrrk2, Cisd2, Them5, Slc8a1
MP:0011636 disorganized mitochondrial cristae: Dnajc11, Clpp, Polg2, Hspd1, Rnaseh1, Sod1
MP:0011638 abnormal mitochondrial chromosome morphology: Sucla2, Clpp, Cdk5rap1, Gdap1
MP:0011642 abnormal bone collagen fibril morphology: Col1a1, Fkbp10, Prdm5, P3h1
MP:0011643 abnormal tendon collagen fibril morphology: Col1a1, Efemp2, Col6a3
MP:0011649 immotile respiratory cilia: Dnah11, Odad2, Dnaaf2, Ap1b1, Odad3, Pcsk5
MP:0011665 d-loop transposition of the great arteries: Dnah11, Wdr62, Smad6, Pcsk5, Cfc1, Mmp21
MP:0011666 double outlet right ventricle, ventricular defect committed to aorta: Amn, Dnah11, Dctn5, Odad2, Dvl3, Matr3
MP:0011668 double outlet right ventricle, Taussig bing type: Ap2b1, Foxh1, Slit3, Matr3, Mmp21

Collection: MGI Mammalian Phenotype 2017
